microRNA set: GO0006273 lagging strand elongation
Species: Homo sapiens
Database: miEAA, miRWalk GO mature

microRNAs (8):
- hsa-miR-124-3p
- hsa-miR-132-3p
- hsa-miR-149-5p
- hsa-miR-16-5p
- hsa-miR-193b-3p
- hsa-miR-26b-5p
- hsa-miR-30a-5p
- hsa-miR-615-3p
